Organism: Drosophila melanogaster
Source: Gene Ontology annotations
Aspect: molecular function
Evidence codes: IBA biological aspect of ancestor; IEA electronic annotation; ISS sequence or structural similarity

Genes annotated directly (3):
- Scsalpha1 (Succinyl-coenzyme A synthetase alpha subunit 1): enables, IEA; ISS; IBA
- Scsalpha2 (Succinyl-coenzyme A synthetase alpha subunit 2): enables, IEA; IBA
- ScsbetaA (Succinyl-coenzyme A synthetase beta subunit, ADP-forming): enables, IEA; ISS; IBA

Shown not to apply (1):
- ScsbetaG (Succinyl-coenzyme A synthetase beta subunit, GDP-forming): enables, IBA

GO term: succinate-CoA ligase (ADP-forming) activity
Catalysis of the reaction: ATP + succinate + CoA = ADP + succinyl-CoA + phosphate.
Identifier: GO:0004775
Parent terms: is a succinate-CoA ligase activity
